GO term: dopaminergic synapse
Species: Mus musculus
Database: Gene Ontology annotations
Description: A synapse that uses dopamine as a neurotransmitter.
Identifier: GO:0098691
Parent terms: is a synapse
Aspect: cellular component
Evidence codes: EXP inferred from experiment; IDA direct assay; IEA electronic annotation; IEP expression pattern; IMP mutant phenotype; ISO sequence orthology

Genes annotated directly (22):
- Adra1a (adrenergic receptor, alpha 1a): is active in, ISO
- Adra2a (adrenergic receptor, alpha 2a): is active in, EXP (part of cerebral cortex) PMID:11927164; EXP (part of basal ganglion) PMID:11927164; IDA (part of cerebral cortex) PMID:11927164; IDA (part of basal ganglion) PMID:11927164; 2 more
- Atg7 (autophagy related 7): is active in, IDA (part of striatum) PMID:22542182; IMP (part of striatum) PMID:22542182
- Chrna3 (cholinergic receptor, nicotinic, alpha polypeptide 3): is active in, ISO
- Chrna4 (cholinergic receptor, nicotinic, alpha polypeptide 4): is active in, IDA (part of striatum) PMID:12944511; IMP (part of striatum) PMID:12944511; IDA (part of striatum) PMID:29114204; IMP (part of striatum) PMID:29114204
- Chrna5 (cholinergic receptor, nicotinic, alpha polypeptide 5): is active in, IDA (part of striatum) PMID:19693710; IMP (part of striatum) PMID:19693710
- Chrna6 (cholinergic receptor, nicotinic, alpha polypeptide 6): is active in, IDA (part of striatum) PMID:12944511; IMP (part of striatum) PMID:12944511; IDA PMID:22836257
- Chrnb2 (cholinergic receptor nicotinic beta 2 subunit): is active in, IDA (part of striatum) PMID:11145999; IMP (part of striatum) PMID:11145999; IDA (part of striatum) PMID:12944511; IMP (part of striatum) PMID:12944511
- Chrnb3 (cholinergic receptor, nicotinic, beta polypeptide 3): is active in, EXP (part of striatum) PMID:14657161; IDA (part of striatum) PMID:14657161; IMP (part of striatum) PMID:14657161
- Drd2 (dopamine receptor D2): is active in, EXP (part of striatum) PMID:12223553; IDA (part of striatum) PMID:12223553; IMP (part of striatum) PMID:12223553
- Drd3 (dopamine receptor D3): is active in, EXP (part of striatum) PMID:27393374; IDA (part of striatum) PMID:27393374
- Flot1 (flotillin 1): is active in, IEA; ISO
- Nlgn2 (neuroligin 2): is active in, IDA (part of striatum) PMID:27035941
- Prkn (parkin RBR E3 ubiquitin protein ligase): is active in, IDA (part of striatum) PMID:29311685; IEP (part of striatum) PMID:29311685; IMP (part of striatum) PMID:29311685
- Rab3b (RAB3B, member RAS oncogene family): is active in, IEA; ISO
- Septin4 (septin 4): is active in, ISO
- Slc10a4 (solute carrier family 10 (sodium/bile acid cotransporter family), member 4): is active in, IDA (part of brain) PMID:25176177; IDA (part of striatum) PMID:25176177; IEP (part of brain) PMID:25176177; IMP (part of striatum) PMID:25176177
- Slc18a2 (solute carrier family 18 (vesicular monoamine), member 2): is active in, IDA (part of striatum) PMID:9427251; IMP (part of striatum) PMID:9427251; ISO
- Slc6a3 (solute carrier family 6 (neurotransmitter transporter, dopamine), member 3): is active in, ISO; IEA
- Sv2c (synaptic vesicle glycoprotein 2c): is active in, IDA (part of striatum) PMID:28246328; IMP (part of striatum) PMID:28246328
- Syt11 (synaptotagmin XI): is active in, IDA (part of midbrain) PMID:29311685; IMP (part of midbrain) PMID:29311685
- Vps35 (VPS35 retromer complex component): is active in, IDA (part of basal ganglion) PMID:30155515; IEP (part of basal ganglion) PMID:30155515; IMP (part of basal ganglion) PMID:30155515
